# regulation of endocytosis

Organism: Homo sapiens
Source: miEAA, miRPathDB GO Biological process mature

microRNAs (2):
hsa-miR-203a-3p hsa-miR-30a-5p
